Organism: Homo sapiens
Source: miEAA, GO Annotations indirect mature (part 2 of 2)

microRNAs, continued:
hsa-miR-4731-5p, hsa-miR-4732-3p, hsa-miR-4732-5p, hsa-miR-4733-3p, hsa-miR-4733-5p, hsa-miR-4734, hsa-miR-4735-3p, hsa-miR-4735-5p, hsa-miR-4736, hsa-miR-4737, hsa-miR-4738-3p, hsa-miR-4738-5p, hsa-miR-4739, hsa-miR-4740-3p, hsa-miR-4740-5p, hsa-miR-4741, hsa-miR-4742-3p, hsa-miR-4742-5p, hsa-miR-4743-3p, hsa-miR-4743-5p, hsa-miR-4744, hsa-miR-4745-3p, hsa-miR-4745-5p, hsa-miR-4746-3p, hsa-miR-4746-5p,
hsa-miR-4747-3p, hsa-miR-4747-5p, hsa-miR-4748, hsa-miR-4749-3p, hsa-miR-4749-5p, hsa-miR-4750-3p, hsa-miR-4751, hsa-miR-4752, hsa-miR-4753-3p, hsa-miR-4753-5p, hsa-miR-4755-3p, hsa-miR-4755-5p, hsa-miR-4756-3p, hsa-miR-4756-5p, hsa-miR-4757-3p, hsa-miR-4757-5p, hsa-miR-4758-3p, hsa-miR-4758-5p, hsa-miR-4759, hsa-miR-4760-3p, hsa-miR-4760-5p, hsa-miR-4761-3p, hsa-miR-4761-5p, hsa-miR-4762-3p, hsa-miR-4762-5p,
hsa-miR-4763-3p, hsa-miR-4763-5p, hsa-miR-4764-3p, hsa-miR-4764-5p, hsa-miR-4765, hsa-miR-4766-3p, hsa-miR-4766-5p, hsa-miR-4767, hsa-miR-4768-3p, hsa-miR-4768-5p, hsa-miR-4769-3p, hsa-miR-4769-5p, hsa-miR-4770, hsa-miR-4771, hsa-miR-4772-3p, hsa-miR-4772-5p, hsa-miR-4773, hsa-miR-4774-3p, hsa-miR-4774-5p, hsa-miR-4775, hsa-miR-4776-3p, hsa-miR-4776-5p, hsa-miR-4777-3p, hsa-miR-4777-5p, hsa-miR-4778-3p,
hsa-miR-4778-5p, hsa-miR-4779, hsa-miR-4780, hsa-miR-4781-3p, hsa-miR-4781-5p, hsa-miR-4782-3p, hsa-miR-4782-5p, hsa-miR-4783-3p, hsa-miR-4783-5p, hsa-miR-4784, hsa-miR-4785, hsa-miR-4786-3p, hsa-miR-4786-5p, hsa-miR-4787-3p, hsa-miR-4787-5p, hsa-miR-4789-3p, hsa-miR-4789-5p, hsa-miR-4790-3p, hsa-miR-4790-5p, hsa-miR-4791, hsa-miR-4793-3p, hsa-miR-4793-5p, hsa-miR-4794, hsa-miR-4795-3p, hsa-miR-4795-5p,
hsa-miR-4796-3p, hsa-miR-4796-5p, hsa-miR-4797-3p, hsa-miR-4797-5p, hsa-miR-4798-3p, hsa-miR-4799-3p, hsa-miR-4799-5p, hsa-miR-4800-5p, hsa-miR-4801, hsa-miR-4802-3p, hsa-miR-4802-5p, hsa-miR-4803, hsa-miR-4804-3p, hsa-miR-4804-5p, hsa-miR-483-3p, hsa-miR-483-5p, hsa-miR-484, hsa-miR-485-3p, hsa-miR-485-5p, hsa-miR-486-3p, hsa-miR-486-5p, hsa-miR-487a-3p, hsa-miR-487a-5p, hsa-miR-487b-3p, hsa-miR-487b-5p,
hsa-miR-488-3p, hsa-miR-488-5p, hsa-miR-489-3p, hsa-miR-489-5p, hsa-miR-490-3p, hsa-miR-490-5p, hsa-miR-491-3p, hsa-miR-491-5p, hsa-miR-492, hsa-miR-493-3p, hsa-miR-493-5p, hsa-miR-494-3p, hsa-miR-494-5p, hsa-miR-495-3p, hsa-miR-495-5p, hsa-miR-496, hsa-miR-497-3p, hsa-miR-497-5p, hsa-miR-498-5p, hsa-miR-4999-3p, hsa-miR-4999-5p, hsa-miR-499a-3p, hsa-miR-499a-5p, hsa-miR-499b-3p, hsa-miR-499b-5p,
hsa-miR-5000-3p, hsa-miR-5000-5p, hsa-miR-5001-3p, hsa-miR-5001-5p, hsa-miR-5002-3p, hsa-miR-5002-5p, hsa-miR-5003-3p, hsa-miR-5003-5p, hsa-miR-5004-3p, hsa-miR-5004-5p, hsa-miR-5006-3p, hsa-miR-5006-5p, hsa-miR-5007-3p, hsa-miR-5007-5p, hsa-miR-5008-3p, hsa-miR-5008-5p, hsa-miR-5009-3p, hsa-miR-5009-5p, hsa-miR-500a-3p, hsa-miR-500a-5p, hsa-miR-500b-3p, hsa-miR-500b-5p, hsa-miR-501-3p, hsa-miR-501-5p, hsa-miR-5010-3p,
hsa-miR-5010-5p, hsa-miR-5011-3p, hsa-miR-5011-5p, hsa-miR-502-3p, hsa-miR-502-5p, hsa-miR-503-3p, hsa-miR-503-5p, hsa-miR-504-3p, hsa-miR-504-5p, hsa-miR-5047, hsa-miR-505-3p, hsa-miR-505-5p, hsa-miR-506-3p, hsa-miR-506-5p, hsa-miR-507, hsa-miR-508-3p, hsa-miR-508-5p, hsa-miR-5087, hsa-miR-5088-3p, hsa-miR-5088-5p, hsa-miR-5089-3p, hsa-miR-5089-5p, hsa-miR-509-3-5p, hsa-miR-509-3p, hsa-miR-509-5p,
hsa-miR-5090, hsa-miR-5091, hsa-miR-5092, hsa-miR-5093, hsa-miR-5094, hsa-miR-510-3p, hsa-miR-510-5p, hsa-miR-5100, hsa-miR-511-3p, hsa-miR-511-5p, hsa-miR-512-3p, hsa-miR-512-5p, hsa-miR-513a-3p, hsa-miR-513a-5p, hsa-miR-513b-3p, hsa-miR-513b-5p, hsa-miR-513c-3p, hsa-miR-513c-5p, hsa-miR-514a-3p, hsa-miR-514a-5p, hsa-miR-514b-3p, hsa-miR-514b-5p, hsa-miR-515-3p, hsa-miR-515-5p, hsa-miR-516a-3p,
hsa-miR-516a-5p, hsa-miR-516b-3p, hsa-miR-516b-5p, hsa-miR-517-5p, hsa-miR-517a-3p, hsa-miR-517b-3p, hsa-miR-517c-3p, hsa-miR-5186, hsa-miR-5187-3p, hsa-miR-5187-5p, hsa-miR-5189-3p, hsa-miR-5189-5p, hsa-miR-518a-5p, hsa-miR-518b, hsa-miR-518c-5p, hsa-miR-518d-5p, hsa-miR-518e-3p, hsa-miR-518e-5p, hsa-miR-518f-3p, hsa-miR-518f-5p, hsa-miR-5190, hsa-miR-5191, hsa-miR-5192, hsa-miR-5193, hsa-miR-5194,
hsa-miR-5195-3p, hsa-miR-5195-5p, hsa-miR-5196-3p, hsa-miR-5196-5p, hsa-miR-5197-3p, hsa-miR-5197-5p, hsa-miR-519a-3p, hsa-miR-519a-5p, hsa-miR-519b-3p, hsa-miR-519b-5p, hsa-miR-519c-3p, hsa-miR-519c-5p, hsa-miR-519d-3p, hsa-miR-519d-5p, hsa-miR-519e-3p, hsa-miR-519e-5p, hsa-miR-520a-3p, hsa-miR-520a-5p, hsa-miR-520b-3p, hsa-miR-520c-3p, hsa-miR-520c-5p, hsa-miR-520d-3p, hsa-miR-520d-5p, hsa-miR-520e-3p, hsa-miR-520f-3p,
hsa-miR-520f-5p, hsa-miR-520g-3p, hsa-miR-520g-5p, hsa-miR-520h, hsa-miR-521, hsa-miR-522-3p, hsa-miR-522-5p, hsa-miR-523-3p, hsa-miR-523-5p, hsa-miR-524-3p, hsa-miR-524-5p, hsa-miR-525-3p, hsa-miR-525-5p, hsa-miR-526a-5p, hsa-miR-526b-3p, hsa-miR-526b-5p, hsa-miR-527, hsa-miR-532-3p, hsa-miR-532-5p, hsa-miR-539-3p, hsa-miR-539-5p, hsa-miR-541-3p, hsa-miR-541-5p, hsa-miR-542-3p, hsa-miR-542-5p,
hsa-miR-543, hsa-miR-544a, hsa-miR-544b, hsa-miR-545-3p, hsa-miR-545-5p, hsa-miR-548a-3p, hsa-miR-548a-5p, hsa-miR-548aa, hsa-miR-548ab, hsa-miR-548ac, hsa-miR-548ad-3p, hsa-miR-548ad-5p, hsa-miR-548ae-3p, hsa-miR-548ae-5p, hsa-miR-548ag, hsa-miR-548ah-3p, hsa-miR-548ah-5p, hsa-miR-548ai, hsa-miR-548aj-3p, hsa-miR-548aj-5p, hsa-miR-548ak, hsa-miR-548al, hsa-miR-548am-3p, hsa-miR-548am-5p, hsa-miR-548an,
hsa-miR-548ao-3p, hsa-miR-548ao-5p, hsa-miR-548ap-3p, hsa-miR-548ap-5p, hsa-miR-548aq-3p, hsa-miR-548aq-5p, hsa-miR-548ar-3p, hsa-miR-548ar-5p, hsa-miR-548as-3p, hsa-miR-548as-5p, hsa-miR-548at-3p, hsa-miR-548at-5p, hsa-miR-548au-3p, hsa-miR-548au-5p, hsa-miR-548av-3p, hsa-miR-548av-5p, hsa-miR-548aw, hsa-miR-548ax, hsa-miR-548ay-3p, hsa-miR-548ay-5p, hsa-miR-548az-3p, hsa-miR-548az-5p, hsa-miR-548b-3p, hsa-miR-548b-5p, hsa-miR-548ba,
hsa-miR-548bb-3p, hsa-miR-548bb-5p, hsa-miR-548c-3p, hsa-miR-548c-5p, hsa-miR-548d-3p, hsa-miR-548d-5p, hsa-miR-548e-3p, hsa-miR-548e-5p, hsa-miR-548f-3p, hsa-miR-548f-5p, hsa-miR-548g-3p, hsa-miR-548g-5p, hsa-miR-548h-3p, hsa-miR-548h-5p, hsa-miR-548i, hsa-miR-548j-3p, hsa-miR-548j-5p, hsa-miR-548k, hsa-miR-548l, hsa-miR-548m, hsa-miR-548n, hsa-miR-548o-3p, hsa-miR-548o-5p, hsa-miR-548p, hsa-miR-548q,
hsa-miR-548s, hsa-miR-548t-3p, hsa-miR-548t-5p, hsa-miR-548u, hsa-miR-548v, hsa-miR-548w, hsa-miR-548x-3p, hsa-miR-548x-5p, hsa-miR-548y, hsa-miR-548z, hsa-miR-549a-3p, hsa-miR-550a-3-5p, hsa-miR-550a-3p, hsa-miR-550a-5p, hsa-miR-550b-2-5p, hsa-miR-550b-3p, hsa-miR-551a, hsa-miR-551b-3p, hsa-miR-551b-5p, hsa-miR-552-3p, hsa-miR-552-5p, hsa-miR-553, hsa-miR-554, hsa-miR-555, hsa-miR-556-3p,
hsa-miR-556-5p, hsa-miR-557, hsa-miR-5571-3p, hsa-miR-5571-5p, hsa-miR-5572, hsa-miR-5579-3p, hsa-miR-5579-5p, hsa-miR-558, hsa-miR-5580-3p, hsa-miR-5580-5p, hsa-miR-5581-3p, hsa-miR-5581-5p, hsa-miR-5582-3p, hsa-miR-5582-5p, hsa-miR-5583-3p, hsa-miR-5583-5p, hsa-miR-5584-3p, hsa-miR-5584-5p, hsa-miR-5585-3p, hsa-miR-5585-5p, hsa-miR-5586-3p, hsa-miR-5586-5p, hsa-miR-5587-3p, hsa-miR-5587-5p, hsa-miR-5588-3p,
hsa-miR-5588-5p, hsa-miR-5589-3p, hsa-miR-5589-5p, hsa-miR-559, hsa-miR-5590-3p, hsa-miR-5590-5p, hsa-miR-5591-3p, hsa-miR-5591-5p, hsa-miR-561-3p, hsa-miR-561-5p, hsa-miR-562, hsa-miR-563, hsa-miR-564, hsa-miR-567, hsa-miR-568, hsa-miR-5680, hsa-miR-5681a, hsa-miR-5681b, hsa-miR-5682, hsa-miR-5683, hsa-miR-5684, hsa-miR-5685, hsa-miR-5687, hsa-miR-5688, hsa-miR-5689,
hsa-miR-569, hsa-miR-5690, hsa-miR-5691, hsa-miR-5692a, hsa-miR-5692b, hsa-miR-5692c, hsa-miR-5693, hsa-miR-5694, hsa-miR-5695, hsa-miR-5696, hsa-miR-5697, hsa-miR-5698, hsa-miR-5699-3p, hsa-miR-5699-5p, hsa-miR-570-3p, hsa-miR-570-5p, hsa-miR-5700, hsa-miR-5701, hsa-miR-5702, hsa-miR-5703, hsa-miR-5704, hsa-miR-5705, hsa-miR-5706, hsa-miR-5707, hsa-miR-5708,
hsa-miR-571, hsa-miR-572, hsa-miR-573, hsa-miR-5739, hsa-miR-574-3p, hsa-miR-574-5p, hsa-miR-575, hsa-miR-576-3p, hsa-miR-576-5p, hsa-miR-577, hsa-miR-578, hsa-miR-5787, hsa-miR-579-3p, hsa-miR-580-3p, hsa-miR-580-5p, hsa-miR-581, hsa-miR-582-3p, hsa-miR-582-5p, hsa-miR-583, hsa-miR-584-3p, hsa-miR-584-5p, hsa-miR-585-3p, hsa-miR-585-5p, hsa-miR-586, hsa-miR-587,
hsa-miR-588, hsa-miR-589-3p, hsa-miR-589-5p, hsa-miR-590-3p, hsa-miR-590-5p, hsa-miR-591, hsa-miR-592, hsa-miR-593-3p, hsa-miR-593-5p, hsa-miR-595, hsa-miR-596, hsa-miR-597-3p, hsa-miR-597-5p, hsa-miR-598-3p, hsa-miR-599, hsa-miR-600, hsa-miR-601, hsa-miR-602, hsa-miR-603, hsa-miR-604, hsa-miR-605-3p, hsa-miR-605-5p, hsa-miR-606, hsa-miR-6068, hsa-miR-6069,
hsa-miR-607, hsa-miR-6070, hsa-miR-6071, hsa-miR-6072, hsa-miR-6073, hsa-miR-6074, hsa-miR-6075, hsa-miR-6076, hsa-miR-6077, hsa-miR-6078, hsa-miR-6079, hsa-miR-608, hsa-miR-6080, hsa-miR-6081, hsa-miR-6082, hsa-miR-6083, hsa-miR-6084, hsa-miR-6085, hsa-miR-6086, hsa-miR-6088, hsa-miR-6089, hsa-miR-609, hsa-miR-6090, hsa-miR-610, hsa-miR-611,
hsa-miR-612, hsa-miR-6124, hsa-miR-6125, hsa-miR-6126, hsa-miR-6127, hsa-miR-6128, hsa-miR-6129, hsa-miR-613, hsa-miR-6130, hsa-miR-6131, hsa-miR-6132, hsa-miR-6133, hsa-miR-6134, hsa-miR-615-3p, hsa-miR-615-5p, hsa-miR-616-3p, hsa-miR-616-5p, hsa-miR-6165, hsa-miR-617, hsa-miR-618, hsa-miR-619-3p, hsa-miR-619-5p, hsa-miR-620, hsa-miR-621, hsa-miR-622,
hsa-miR-623, hsa-miR-624-3p, hsa-miR-624-5p, hsa-miR-625-3p, hsa-miR-625-5p, hsa-miR-626, hsa-miR-627-3p, hsa-miR-627-5p, hsa-miR-628-3p, hsa-miR-628-5p, hsa-miR-629-3p, hsa-miR-629-5p, hsa-miR-630, hsa-miR-631, hsa-miR-632, hsa-miR-633, hsa-miR-634, hsa-miR-635, hsa-miR-636, hsa-miR-637, hsa-miR-638, hsa-miR-639, hsa-miR-640, hsa-miR-641, hsa-miR-642a-3p,
hsa-miR-642a-5p, hsa-miR-642b-3p, hsa-miR-642b-5p, hsa-miR-643, hsa-miR-644a, hsa-miR-645, hsa-miR-646, hsa-miR-647, hsa-miR-648, hsa-miR-649, hsa-miR-6499-3p, hsa-miR-6499-5p, hsa-miR-650, hsa-miR-6500-3p, hsa-miR-6500-5p, hsa-miR-6501-3p, hsa-miR-6501-5p, hsa-miR-6502-3p, hsa-miR-6502-5p, hsa-miR-6503-3p, hsa-miR-6503-5p, hsa-miR-6504-3p, hsa-miR-6504-5p, hsa-miR-6505-3p, hsa-miR-6505-5p,
hsa-miR-6506-3p, hsa-miR-6506-5p, hsa-miR-6507-3p, hsa-miR-6507-5p, hsa-miR-6508-3p, hsa-miR-6508-5p, hsa-miR-6509-3p, hsa-miR-6509-5p, hsa-miR-651-3p, hsa-miR-651-5p, hsa-miR-6510-3p, hsa-miR-6510-5p, hsa-miR-6511a-3p, hsa-miR-6511a-5p, hsa-miR-6511b-3p, hsa-miR-6511b-5p, hsa-miR-6512-3p, hsa-miR-6512-5p, hsa-miR-6513-3p, hsa-miR-6513-5p, hsa-miR-6514-3p, hsa-miR-6514-5p, hsa-miR-6515-3p, hsa-miR-6515-5p, hsa-miR-6516-3p,
hsa-miR-6516-5p, hsa-miR-652-3p, hsa-miR-652-5p, hsa-miR-653-3p, hsa-miR-653-5p, hsa-miR-654-3p, hsa-miR-654-5p, hsa-miR-655-3p, hsa-miR-655-5p, hsa-miR-656-3p, hsa-miR-656-5p, hsa-miR-657, hsa-miR-658, hsa-miR-659-3p, hsa-miR-659-5p, hsa-miR-660-3p, hsa-miR-660-5p, hsa-miR-661, hsa-miR-662, hsa-miR-663a, hsa-miR-663b, hsa-miR-664a-3p, hsa-miR-664a-5p, hsa-miR-664b-3p, hsa-miR-664b-5p,
hsa-miR-665, hsa-miR-668-3p, hsa-miR-668-5p, hsa-miR-670-3p, hsa-miR-670-5p, hsa-miR-671-3p, hsa-miR-671-5p, hsa-miR-6715a-3p, hsa-miR-6715b-3p, hsa-miR-6715b-5p, hsa-miR-6716-3p, hsa-miR-6716-5p, hsa-miR-6717-5p, hsa-miR-6718-5p, hsa-miR-6719-3p, hsa-miR-6720-3p, hsa-miR-6720-5p, hsa-miR-6721-5p, hsa-miR-6722-3p, hsa-miR-6722-5p, hsa-miR-6724-5p, hsa-miR-6726-3p, hsa-miR-6726-5p, hsa-miR-6727-3p, hsa-miR-6727-5p,
hsa-miR-6728-3p, hsa-miR-6728-5p, hsa-miR-6729-3p, hsa-miR-6729-5p, hsa-miR-6730-3p, hsa-miR-6730-5p, hsa-miR-6731-3p, hsa-miR-6731-5p, hsa-miR-6732-3p, hsa-miR-6732-5p, hsa-miR-6733-3p, hsa-miR-6733-5p, hsa-miR-6734-3p, hsa-miR-6734-5p, hsa-miR-6735-3p, hsa-miR-6735-5p, hsa-miR-6736-3p, hsa-miR-6736-5p, hsa-miR-6737-3p, hsa-miR-6737-5p, hsa-miR-6738-3p, hsa-miR-6738-5p, hsa-miR-6739-3p, hsa-miR-6739-5p, hsa-miR-6740-3p,
hsa-miR-6740-5p, hsa-miR-6741-3p, hsa-miR-6741-5p, hsa-miR-6742-3p, hsa-miR-6742-5p, hsa-miR-6743-3p, hsa-miR-6743-5p, hsa-miR-6744-3p, hsa-miR-6744-5p, hsa-miR-6745, hsa-miR-6746-3p, hsa-miR-6746-5p, hsa-miR-6747-3p, hsa-miR-6747-5p, hsa-miR-6748-3p, hsa-miR-6748-5p, hsa-miR-6749-3p, hsa-miR-6749-5p, hsa-miR-675-3p, hsa-miR-675-5p, hsa-miR-6750-3p, hsa-miR-6750-5p, hsa-miR-6751-3p, hsa-miR-6751-5p, hsa-miR-6752-3p,
hsa-miR-6752-5p, hsa-miR-6753-3p, hsa-miR-6753-5p, hsa-miR-6754-3p, hsa-miR-6754-5p, hsa-miR-6755-3p, hsa-miR-6755-5p, hsa-miR-6756-3p, hsa-miR-6756-5p, hsa-miR-6757-3p, hsa-miR-6757-5p, hsa-miR-6758-3p, hsa-miR-6758-5p, hsa-miR-6759-3p, hsa-miR-6759-5p, hsa-miR-676-3p, hsa-miR-676-5p, hsa-miR-6760-3p, hsa-miR-6760-5p, hsa-miR-6761-3p, hsa-miR-6761-5p, hsa-miR-6762-3p, hsa-miR-6762-5p, hsa-miR-6763-3p, hsa-miR-6763-5p,
hsa-miR-6764-3p, hsa-miR-6764-5p, hsa-miR-6765-3p, hsa-miR-6765-5p, hsa-miR-6766-3p, hsa-miR-6766-5p, hsa-miR-6767-3p, hsa-miR-6768-3p, hsa-miR-6768-5p, hsa-miR-6769a-3p, hsa-miR-6769a-5p, hsa-miR-6769b-3p, hsa-miR-6769b-5p, hsa-miR-6770-3p, hsa-miR-6770-5p, hsa-miR-6771-3p, hsa-miR-6771-5p, hsa-miR-6772-3p, hsa-miR-6772-5p, hsa-miR-6773-3p, hsa-miR-6773-5p, hsa-miR-6774-3p, hsa-miR-6774-5p, hsa-miR-6775-3p, hsa-miR-6775-5p,
hsa-miR-6776-3p, hsa-miR-6776-5p, hsa-miR-6777-3p, hsa-miR-6777-5p, hsa-miR-6778-3p, hsa-miR-6778-5p, hsa-miR-6779-3p, hsa-miR-6779-5p, hsa-miR-6780a-3p, hsa-miR-6780a-5p, hsa-miR-6780b-3p, hsa-miR-6780b-5p, hsa-miR-6781-3p, hsa-miR-6781-5p, hsa-miR-6782-3p, hsa-miR-6782-5p, hsa-miR-6783-3p, hsa-miR-6783-5p, hsa-miR-6784-3p, hsa-miR-6784-5p, hsa-miR-6785-5p, hsa-miR-6786-3p, hsa-miR-6786-5p, hsa-miR-6787-3p, hsa-miR-6787-5p,
hsa-miR-6788-3p, hsa-miR-6788-5p, hsa-miR-6789-3p, hsa-miR-6789-5p, hsa-miR-6790-3p, hsa-miR-6790-5p, hsa-miR-6791-3p, hsa-miR-6791-5p, hsa-miR-6792-3p, hsa-miR-6792-5p, hsa-miR-6793-3p, hsa-miR-6793-5p, hsa-miR-6794-3p, hsa-miR-6794-5p, hsa-miR-6795-3p, hsa-miR-6795-5p, hsa-miR-6796-3p, hsa-miR-6796-5p, hsa-miR-6797-3p, hsa-miR-6797-5p, hsa-miR-6798-3p, hsa-miR-6798-5p, hsa-miR-6799-3p, hsa-miR-6799-5p, hsa-miR-6800-3p,
hsa-miR-6800-5p, hsa-miR-6801-3p, hsa-miR-6801-5p, hsa-miR-6802-3p, hsa-miR-6802-5p, hsa-miR-6803-3p, hsa-miR-6803-5p, hsa-miR-6804-3p, hsa-miR-6804-5p, hsa-miR-6805-3p, hsa-miR-6805-5p, hsa-miR-6806-3p, hsa-miR-6806-5p, hsa-miR-6807-3p, hsa-miR-6807-5p, hsa-miR-6808-3p, hsa-miR-6808-5p, hsa-miR-6809-3p, hsa-miR-6809-5p, hsa-miR-6810-3p, hsa-miR-6810-5p, hsa-miR-6811-3p, hsa-miR-6811-5p, hsa-miR-6812-3p, hsa-miR-6812-5p,
hsa-miR-6813-3p, hsa-miR-6813-5p, hsa-miR-6814-3p, hsa-miR-6814-5p, hsa-miR-6815-3p, hsa-miR-6815-5p, hsa-miR-6816-3p, hsa-miR-6816-5p, hsa-miR-6817-3p, hsa-miR-6817-5p, hsa-miR-6818-3p, hsa-miR-6818-5p, hsa-miR-6819-3p, hsa-miR-6819-5p, hsa-miR-6820-3p, hsa-miR-6820-5p, hsa-miR-6821-3p, hsa-miR-6821-5p, hsa-miR-6822-3p, hsa-miR-6822-5p, hsa-miR-6823-3p, hsa-miR-6823-5p, hsa-miR-6824-3p, hsa-miR-6824-5p, hsa-miR-6825-3p,
hsa-miR-6825-5p, hsa-miR-6826-3p, hsa-miR-6826-5p, hsa-miR-6827-3p, hsa-miR-6827-5p, hsa-miR-6828-3p, hsa-miR-6828-5p, hsa-miR-6829-3p, hsa-miR-6829-5p, hsa-miR-6830-3p, hsa-miR-6830-5p, hsa-miR-6831-3p, hsa-miR-6831-5p, hsa-miR-6832-3p, hsa-miR-6832-5p, hsa-miR-6833-3p, hsa-miR-6833-5p, hsa-miR-6834-3p, hsa-miR-6834-5p, hsa-miR-6835-3p, hsa-miR-6835-5p, hsa-miR-6836-3p, hsa-miR-6836-5p, hsa-miR-6837-3p, hsa-miR-6837-5p,
hsa-miR-6838-3p, hsa-miR-6838-5p, hsa-miR-6839-3p, hsa-miR-6839-5p, hsa-miR-6840-3p, hsa-miR-6840-5p, hsa-miR-6841-3p, hsa-miR-6841-5p, hsa-miR-6842-3p, hsa-miR-6842-5p, hsa-miR-6843-3p, hsa-miR-6844, hsa-miR-6845-3p, hsa-miR-6845-5p, hsa-miR-6846-3p, hsa-miR-6846-5p, hsa-miR-6847-3p, hsa-miR-6847-5p, hsa-miR-6848-3p, hsa-miR-6848-5p, hsa-miR-6849-3p, hsa-miR-6849-5p, hsa-miR-6850-3p, hsa-miR-6851-3p, hsa-miR-6851-5p,
hsa-miR-6852-3p, hsa-miR-6852-5p, hsa-miR-6853-3p, hsa-miR-6853-5p, hsa-miR-6854-3p, hsa-miR-6854-5p, hsa-miR-6855-3p, hsa-miR-6855-5p, hsa-miR-6856-3p, hsa-miR-6856-5p, hsa-miR-6857-3p, hsa-miR-6857-5p, hsa-miR-6858-3p, hsa-miR-6858-5p, hsa-miR-6859-3p, hsa-miR-6859-5p, hsa-miR-6860, hsa-miR-6861-3p, hsa-miR-6861-5p, hsa-miR-6862-3p, hsa-miR-6862-5p, hsa-miR-6863, hsa-miR-6864-3p, hsa-miR-6864-5p, hsa-miR-6865-3p,
hsa-miR-6865-5p, hsa-miR-6866-3p, hsa-miR-6866-5p, hsa-miR-6867-3p, hsa-miR-6867-5p, hsa-miR-6868-3p, hsa-miR-6868-5p, hsa-miR-6869-3p, hsa-miR-6869-5p, hsa-miR-6870-3p, hsa-miR-6870-5p, hsa-miR-6871-3p, hsa-miR-6871-5p, hsa-miR-6872-3p, hsa-miR-6872-5p, hsa-miR-6873-3p, hsa-miR-6873-5p, hsa-miR-6874-3p, hsa-miR-6874-5p, hsa-miR-6875-3p, hsa-miR-6875-5p, hsa-miR-6876-3p, hsa-miR-6876-5p, hsa-miR-6877-3p, hsa-miR-6877-5p,
hsa-miR-6878-3p, hsa-miR-6878-5p, hsa-miR-6879-3p, hsa-miR-6879-5p, hsa-miR-6880-3p, hsa-miR-6880-5p, hsa-miR-6881-3p, hsa-miR-6881-5p, hsa-miR-6882-3p, hsa-miR-6882-5p, hsa-miR-6883-3p, hsa-miR-6883-5p, hsa-miR-6884-3p, hsa-miR-6884-5p, hsa-miR-6885-3p, hsa-miR-6885-5p, hsa-miR-6886-3p, hsa-miR-6886-5p, hsa-miR-6887-3p, hsa-miR-6887-5p, hsa-miR-6888-3p, hsa-miR-6888-5p, hsa-miR-6889-3p, hsa-miR-6889-5p, hsa-miR-6890-3p,
hsa-miR-6890-5p, hsa-miR-6891-3p, hsa-miR-6891-5p, hsa-miR-6892-3p, hsa-miR-6892-5p, hsa-miR-6893-3p, hsa-miR-6893-5p, hsa-miR-6894-3p, hsa-miR-6894-5p, hsa-miR-6895-3p, hsa-miR-6895-5p, hsa-miR-7-1-3p, hsa-miR-7-2-3p, hsa-miR-7-5p, hsa-miR-708-3p, hsa-miR-708-5p, hsa-miR-7106-3p, hsa-miR-7106-5p, hsa-miR-7107-3p, hsa-miR-7107-5p, hsa-miR-7108-3p, hsa-miR-7108-5p, hsa-miR-7109-3p, hsa-miR-7109-5p, hsa-miR-711,
hsa-miR-7110-3p, hsa-miR-7110-5p, hsa-miR-7111-3p, hsa-miR-7111-5p, hsa-miR-7112-3p, hsa-miR-7112-5p, hsa-miR-7113-3p, hsa-miR-7113-5p, hsa-miR-7114-3p, hsa-miR-7114-5p, hsa-miR-7150, hsa-miR-7151-3p, hsa-miR-7151-5p, hsa-miR-7152-3p, hsa-miR-7152-5p, hsa-miR-7153-3p, hsa-miR-7153-5p, hsa-miR-7154-3p, hsa-miR-7154-5p, hsa-miR-7155-3p, hsa-miR-7155-5p, hsa-miR-7156-3p, hsa-miR-7156-5p, hsa-miR-7157-3p, hsa-miR-7157-5p,
hsa-miR-7158-3p, hsa-miR-7158-5p, hsa-miR-7159-3p, hsa-miR-7159-5p, hsa-miR-7160-3p, hsa-miR-7160-5p, hsa-miR-7161-3p, hsa-miR-7161-5p, hsa-miR-7162-3p, hsa-miR-7162-5p, hsa-miR-718, hsa-miR-744-3p, hsa-miR-744-5p, hsa-miR-7515, hsa-miR-758-3p, hsa-miR-758-5p, hsa-miR-759, hsa-miR-760, hsa-miR-761, hsa-miR-762, hsa-miR-764, hsa-miR-765, hsa-miR-766-3p, hsa-miR-766-5p, hsa-miR-767-3p,
hsa-miR-767-5p, hsa-miR-769-3p, hsa-miR-769-5p, hsa-miR-770-5p, hsa-miR-7702, hsa-miR-7703, hsa-miR-7704, hsa-miR-7705, hsa-miR-7843-3p, hsa-miR-7843-5p, hsa-miR-7844-5p, hsa-miR-7845-5p, hsa-miR-7846-3p, hsa-miR-7847-3p, hsa-miR-7848-3p, hsa-miR-7849-3p, hsa-miR-7850-5p, hsa-miR-7851-3p, hsa-miR-7852-3p, hsa-miR-7853-5p, hsa-miR-7854-3p, hsa-miR-7855-5p, hsa-miR-7856-5p, hsa-miR-7973, hsa-miR-7974,
hsa-miR-7975, hsa-miR-7976, hsa-miR-7977, hsa-miR-7978, hsa-miR-802, hsa-miR-8052, hsa-miR-8053, hsa-miR-8054, hsa-miR-8055, hsa-miR-8056, hsa-miR-8057, hsa-miR-8058, hsa-miR-8059, hsa-miR-8060, hsa-miR-8061, hsa-miR-8062, hsa-miR-8063, hsa-miR-8064, hsa-miR-8065, hsa-miR-8066, hsa-miR-8067, hsa-miR-8068, hsa-miR-8069, hsa-miR-8070, hsa-miR-8071,
hsa-miR-8072, hsa-miR-8073, hsa-miR-8074, hsa-miR-8075, hsa-miR-8076, hsa-miR-8077, hsa-miR-8078, hsa-miR-8079, hsa-miR-8080, hsa-miR-8081, hsa-miR-8082, hsa-miR-8083, hsa-miR-8084, hsa-miR-8085, hsa-miR-8086, hsa-miR-8087, hsa-miR-8088, hsa-miR-8089, hsa-miR-8485, hsa-miR-873-3p, hsa-miR-873-5p, hsa-miR-874-3p, hsa-miR-874-5p, hsa-miR-875-3p, hsa-miR-875-5p,
hsa-miR-876-3p, hsa-miR-876-5p, hsa-miR-877-3p, hsa-miR-877-5p, hsa-miR-885-3p, hsa-miR-885-5p, hsa-miR-887-3p, hsa-miR-887-5p, hsa-miR-888-3p, hsa-miR-888-5p, hsa-miR-889-3p, hsa-miR-889-5p, hsa-miR-890, hsa-miR-891a-3p, hsa-miR-891a-5p, hsa-miR-891b, hsa-miR-892a, hsa-miR-892b, hsa-miR-892c-3p, hsa-miR-892c-5p, hsa-miR-9-3p, hsa-miR-9-5p, hsa-miR-920, hsa-miR-921, hsa-miR-922,
hsa-miR-924, hsa-miR-92a-1-5p, hsa-miR-92a-2-5p, hsa-miR-92a-3p, hsa-miR-92b-3p, hsa-miR-92b-5p, hsa-miR-93-3p, hsa-miR-93-5p, hsa-miR-933, hsa-miR-934, hsa-miR-935, hsa-miR-936, hsa-miR-937-5p, hsa-miR-938, hsa-miR-939-3p, hsa-miR-939-5p, hsa-miR-940, hsa-miR-941, hsa-miR-942-3p, hsa-miR-942-5p, hsa-miR-943, hsa-miR-944, hsa-miR-95-3p, hsa-miR-95-5p, hsa-miR-9500,
hsa-miR-96-3p, hsa-miR-96-5p, hsa-miR-98-3p, hsa-miR-98-5p, hsa-miR-99a-3p, hsa-miR-99a-5p, hsa-miR-99b-3p, hsa-miR-99b-5p

microRNA set: membrane (GO:0016020)
